Transcription factor: PRDM16 (PR/SET domain 16)
Species: Homo sapiens
Database: ChEA3 tissue library, circulatory
Content: genes co-expressed with the factor in samples of this tissue

Co-expressed genes (300):
DMD, TNNT2, SORBS1, SLC25A4, CKMT2, PRKAA2, CDK18, FABP3, CH17-472G23.4, SPTB, MYOZ2, ADCY5, LARGE1, SLC8A1, PIP5K1B, CYP2J2, CTNNA3, ADPRHL1, HRC, RYR2, TMOD1, CACNA1C, OBSCN, TBX20, SLC5A1,
TCAP, SMPX, MYH7, WNK2, PGAM2, IGSF9B, PDZD2, SRL, MYBPC3, PKP2, RP11-56H7.2, TNNI3K, C10orf71, ACTN2, DPY19L2, AKAP19, MB, MYOM1, ITGA9, PDE4DIP, LRRC2, AF121897.4, TNNC1, POPDC2, ERBB4,
RP11-30P21.2, SPHKAP, RBM20, MYOM2, RETREG1, HSPB3, SORBS2, CACNB2, ART3, GPR17, RPL3L, RP11-203L2.3, RBFOX1, CKM, CASQ2, RBM24, GALNT17, NMRK2, MLIP, B4GALNT3, TRIM63, C14orf180, MYL3, FBXO40, LMOD2,
TNNI3, DES, USP2, KLHL31, MYOT, QRFPR, KCNQ1, ESRRG, CTNND2, JPH2, NDRG2, SLC4A3, MTND1P21, DPY19L2P1, TRDN, ANO5, ABRA, SLC27A6, ASB11, PRSS42P, ACOT11, MYL2, UNC45B, KIF1A, COX6A2,
TNS1, CRYAB, RP11-96A1.4, SLC25A27, NEBL, ZNF106, PDE3A, MAOB, CDIN1, APOBEC2, UBE2L2, KCNH2, PPP1R12B, ATP8A2P2, MICAL3, TXLNB, MYH14, CPEB4, PARM1, LDB3, RP11-588F10.1, SLC2A4, TATDN2P3, EGF, CCDC141,
UBR3, PAIP2B, PLN, PRSS45P, RP11-415I12.2, MTUS2, COBL, RP11-648L3.1, NPY6RP, MEF2A, CFL1P3, RP11-693N9.1, FITM2, CORIN, TTN, TRIM54, CPT1B, BCO2, HFM1, RPL7P3, PRSS50, BMPR1AP1, PPARGC1B, RORC, PLCB4,
NEXN, STOX2, ST8SIA5, PALM2AKAP2, PPP1R9A, ALPK2, LRRC39, AKAP13, DSP, MPPED2, CSNK1A1P1, PFKFB2, SVIL, TATDN2P1, PLCXD3, CMYA5, FILIP1, TACC2, INPP4B, TSPOAP1, TRIM55, PPARGC1A, ANK2, PPM1L, PGM5,
ACE2, L3MBTL4, DUSP26, HEYL, RRAGD, KLHL24, SGCA, MYO18B, PPP1R3A, DHRS7C, MYH7B, CASZ1, RD3L, WI2-1896O14.1, SLC41A1, RNF207, LRRN1, ADCY1, NIBAN1, NRAP, RP11-701H24.9, FXYD1, PRSS44P, KBTBD12, RABGAP1L,
HSPB7, PLIN5, SLC2A3P2, CBX7, TPO, ADHFE1, USP13, RP11-174O3.3, RNF150, SOX6, ARHGAP10, RP11-1081M5.3, RBPMS2, PRELP, KLHL38, TRPM7, LRRC77P, RP11-812D23.1, RP11-597M17.2, EPHX2, PLEKHA7, HHATL, CBLB, RP4-597J3.1, ZNF91,
SLC19A2, STYXL2, PTP4A3, RCAN2, PDLIM5, CRYM, UBE2V1P7, C8orf34, HAND1, BEST3, RGS6, ABCC5, PLA2G5, FNIP2, RPL5P14, ATP2A2, DTNA, CECR7, LARP4P, LAMA2, AKAP6, ACTC1, ARHGAP5, CTB-50L17.14, ASPG,
TLCD4, BMP7, TMEM116, POPDC1, USH2A, F8, CAV3, VN1R1, ROPN1B, SLC26A9, ATP1A3, SGCD, PIK3R1, DLG2, FYB2, CRY2, MYOM3, MITF, FPGT-TNNI3K, ASB10, RP11-108A14.2, FHOD3, VXN, PLEKHG3, DIPK1C,
SYDE2, KRT8P24, LARP7P4, RP11-315D13.1, PDE7A, MCF2L, KCNJ8, LRRC53, MUC20, HIPK3, GAB1, PLCL1, TESC, GALNT16, FAM151A, MESTP1, ATP1A2, DCUN1D2, PACRG, CSRP3, MARK3, LRRTM3, AC004076.7, JPH1, RHEBP3
